# ESRRA (estrogen related receptor alpha)

Organism: Homo sapiens
Source: TransmiR v3, ChIP-seq

Level 1: binding at a predicted promoter (193):
hsa-let-7a-1, hsa-let-7d, hsa-let-7e, hsa-let-7f-1, hsa-let-7g, hsa-mir-10392, hsa-mir-10395, hsa-mir-10396a, hsa-mir-103a-2, hsa-mir-10401, hsa-mir-11401, hsa-mir-1184-1, hsa-mir-1199, hsa-mir-1204, hsa-mir-1205, hsa-mir-1206, hsa-mir-1207, hsa-mir-12118, hsa-mir-12119, hsa-mir-12122, hsa-mir-12128, hsa-mir-12136, hsa-mir-1227, hsa-mir-1231, hsa-mir-1237,
hsa-mir-1238, hsa-mir-1243, hsa-mir-1255b-2, hsa-mir-1256, hsa-mir-125a, hsa-mir-1293, hsa-mir-1294, hsa-mir-1302-10, hsa-mir-1302-3, hsa-mir-1302-5, hsa-mir-1305, hsa-mir-130b, hsa-mir-139, hsa-mir-142, hsa-mir-153-2, hsa-mir-192, hsa-mir-194-2, hsa-mir-196a-2, hsa-mir-1976, hsa-mir-2117, hsa-mir-22, hsa-mir-23a, hsa-mir-24-2, hsa-mir-26b, hsa-mir-27a,
hsa-mir-2861, hsa-mir-29b-2, hsa-mir-29c, hsa-mir-301b, hsa-mir-30c-1, hsa-mir-30e, hsa-mir-3122, hsa-mir-3124, hsa-mir-3128, hsa-mir-3134, hsa-mir-3151, hsa-mir-3159, hsa-mir-3164, hsa-mir-3175, hsa-mir-3176, hsa-mir-3178, hsa-mir-3185, hsa-mir-3190, hsa-mir-3193, hsa-mir-320b-1, hsa-mir-330, hsa-mir-33a, hsa-mir-33b, hsa-mir-3605, hsa-mir-3621,
hsa-mir-3622b, hsa-mir-3648-1, hsa-mir-3648-2, hsa-mir-3679, hsa-mir-3691, hsa-mir-3929, hsa-mir-3960, hsa-mir-4254, hsa-mir-4257, hsa-mir-4259, hsa-mir-4260, hsa-mir-4320, hsa-mir-4328, hsa-mir-4420, hsa-mir-4427, hsa-mir-4429, hsa-mir-4437, hsa-mir-4442, hsa-mir-4451, hsa-mir-4472-2, hsa-mir-4487, hsa-mir-4489, hsa-mir-4503, hsa-mir-4505, hsa-mir-4508,
hsa-mir-4515, hsa-mir-4529, hsa-mir-4632, hsa-mir-4633, hsa-mir-4640, hsa-mir-4683, hsa-mir-4690, hsa-mir-4696, hsa-mir-4708, hsa-mir-4712, hsa-mir-4726, hsa-mir-4728, hsa-mir-4729, hsa-mir-4734, hsa-mir-4736, hsa-mir-4749, hsa-mir-4758, hsa-mir-4761, hsa-mir-4767, hsa-mir-4772, hsa-mir-4793, hsa-mir-4802, hsa-mir-5004, hsa-mir-5006, hsa-mir-5087,
hsa-mir-5093, hsa-mir-5191, hsa-mir-5192, hsa-mir-5194, hsa-mir-548aw, hsa-mir-548j, hsa-mir-548s, hsa-mir-548v, hsa-mir-548z, hsa-mir-5584, hsa-mir-5587, hsa-mir-563, hsa-mir-5690, hsa-mir-5694, hsa-mir-5699, hsa-mir-5705, hsa-mir-5707, hsa-mir-582, hsa-mir-587, hsa-mir-590, hsa-mir-595, hsa-mir-603, hsa-mir-607, hsa-mir-6073, hsa-mir-6089-1,
hsa-mir-6124, hsa-mir-6125, hsa-mir-6129, hsa-mir-616, hsa-mir-629, hsa-mir-639, hsa-mir-649, hsa-mir-6504, hsa-mir-651, hsa-mir-6515, hsa-mir-6516, hsa-mir-6529, hsa-mir-661, hsa-mir-6717, hsa-mir-6724-1, hsa-mir-6724-3, hsa-mir-6727, hsa-mir-6753, hsa-mir-6762, hsa-mir-6772, hsa-mir-6777, hsa-mir-6787, hsa-mir-6789, hsa-mir-6794, hsa-mir-6796,
hsa-mir-6810, hsa-mir-6826, hsa-mir-6859-2, hsa-mir-6859-4, hsa-mir-6863, hsa-mir-6872, hsa-mir-6893, hsa-mir-7-3, hsa-mir-7106, hsa-mir-7846, hsa-mir-7854, hsa-mir-8082, hsa-mir-8085, hsa-mir-8086, hsa-mir-885, hsa-mir-942, hsa-mir-9898, hsa-mir-99b

Level 2: binding at a promoter supported by high-throughput data (101):
hsa-mir-612, hsa-mir-1307, hsa-mir-1226, hsa-mir-3680-1, hsa-mir-6847, hsa-mir-21, hsa-mir-6759, hsa-mir-3157, hsa-mir-19a, hsa-mir-185, hsa-mir-3677, hsa-mir-943, hsa-mir-1914, hsa-mir-4306, hsa-mir-4485, hsa-mir-4769, hsa-mir-20a, hsa-mir-6827, hsa-mir-6840, hsa-mir-6846, hsa-mir-5697, hsa-mir-6802, hsa-mir-499a, hsa-mir-3618, hsa-mir-6890,
hsa-mir-4461, hsa-mir-4450, hsa-mir-6728, hsa-mir-6878, hsa-mir-6865, hsa-mir-107, hsa-mir-5582, hsa-mir-6866, hsa-mir-571, hsa-mir-6864, hsa-mir-5706, hsa-mir-6766, hsa-mir-640, hsa-mir-6860, hsa-mir-4786, hsa-mir-4448, hsa-mir-3654, hsa-mir-6514, hsa-mir-5187, hsa-mir-6822, hsa-mir-4691, hsa-mir-3173, hsa-mir-5094, hsa-mir-5585, hsa-mir-548ah,
hsa-mir-7111, hsa-mir-940, hsa-mir-5091, hsa-mir-4727, hsa-mir-6859-3, hsa-mir-6844, hsa-mir-6804, hsa-mir-1306, hsa-mir-4651, hsa-mir-4647, hsa-mir-4506, hsa-mir-1282, hsa-mir-4721, hsa-mir-5001, hsa-mir-19b-1, hsa-mir-17, hsa-mir-98, hsa-mir-1236, hsa-mir-600, hsa-mir-8077, hsa-mir-4457, hsa-mir-5009, hsa-mir-3115, hsa-mir-3163, hsa-mir-4512,
hsa-mir-6848, hsa-mir-6803, hsa-let-7f-2, hsa-mir-4685, hsa-mir-6079, hsa-mir-3655, hsa-mir-6508, hsa-mir-5090, hsa-mir-18a, hsa-mir-3130-2, hsa-mir-92a-1, hsa-mir-4756, hsa-mir-6855, hsa-mir-4789, hsa-mir-6776, hsa-mir-3607, hsa-mir-762, hsa-mir-4779, hsa-mir-647, hsa-mir-3662, hsa-mir-7113, hsa-mir-642a, hsa-mir-4467, hsa-mir-1273d, hsa-mir-3177,
hsa-mir-6816
